Transcription factor: TBX15 (T-box transcription factor 15)
Species: Homo sapiens
Database: ChEA3 tissue library, ovary
Content: genes co-expressed with the factor in samples of this tissue

Co-expressed genes (300):
SCN2A, FAM169A, UGT2B26P, COL4A3, CPNE8, DPPA2, CNTNAP3P2, GULP1, PPARGC1A, SYN2, TAAR6, TOX, CYP2C18, SYCP2, SLC22A2, ATP6V1G3, STRADB, UBQLNL, AC240274.1, ADAM2, FSIP1, LRRC7, SH3GL3, CAVIN4, NLGN1,
DNAH5, ANO4, FGF2, ANO5, GPR158, BFSP1, ANKRD18CP, SYT16, NBPF1, KRT222, ODAM, INTS2, RP11-295P22.2, RP11-460N11.2, USP47, DHX40P1, IFNE, GABRG2, NMUR2, RP11-213G2.1, MITF, SPATA31E1, TENM1, MCTP1, UCP1,
AMIGO2, MFAP3L, ODAD2, BCO1, ZFP2, CNTNAP3B, TRPC6, PRDM9, TENT5D, SLC10A5, ACSBG2, OR52E6, CPSF4L, AUNIP, BBS7, ZSWIM2, SYT14, CFAP61, CUBN, LRRC66, SPAG9, COL19A1, GAS2L3, OR7A5, ZNF658B,
RTTN, ITGB1BP2, RP11-754I20.1, AC093616.4, METTL21C, RPL23AP45, TXNRD3, LRIT3, C12orf56, DZIP3, PPM1E, OR52E5, CAPRIN2, CNTNAP5, ABHD3, WASHC2C, FSBP, CTD-2287O16.3, CATSPERE, OR5K2, ULK4P2, TRPA1, MSH4, CNTNAP3, ZNF479,
LAMC1, LRRC9, RP11-79C23.1, CPA6, NAA35, ELP1, GNAI1, RP11-213G2.3, SMR3B, ABBA01000934.1, SNAP91, GTF2IP2, GOLGA8H, NEK1, HABP4, IGKV1OR2-2, TTBK2, SSU72L1, C19orf18, RP11-341D18.2, AC004980.8, RECK, RP3-401D24.1, OR11H6, SLC5A4,
TOM1L1, ANKRD30BP1, ZNF705G, DYNC2H1, NCAN, VWA8, OR4C6, EMBP1, KRT25, CEACAM20, PRMT9, PARG, ZNF733P, RP11-157L3.9, C9orf43, OR56B2, KRT223P, IL26, PSG8, CTC-471J1.10, ZFHX4, GTF2IP5, BMS1P1, NMBR, LTO1P1,
CNTN6, RP11-294C11.7, MUSK, ZNF658, OR52N4, FLT3, RP11-23J9.6, ZNF734P, POLQ, SLC35F4, ZNF343, ERC2, RP11-574M7.2, CARD18, CPO, RP11-536C10.19, OR52E8, UNC13B, AGTPBP1, PLCH1, RP11-632K20.2, SNX9, MIEN1, RPL23AP53, DENND5B,
SUGT1P1, NBPF5P, ANKRD31, KCNH1, DNTT, C1orf185, OR1D2, GNAT3, C18orf63, SYCP2L, C22orf42, HORMAD2, LYG2, GPRC6A, FBXO47, UGT2B11, CDH12P2, SLC5A8, MEP1B, OR56A3, CR1L, ANKRD18A, RP11-23J9.7, NEBL, CC2D2B,
ZNF852, ELSPBP1, CIMIP6, TAF7L, ELOVL7, MYO1H, STXBP5L, HYDIN2, FRMPD2B, LUZP4, RP11-119D9.4, BMS1P2, CELA3B, DEFB109D, GLS, ATP10D, RP11-404J24.1, TAS2R8, GUCY1B2, PDZK1, RGPD8, MYH8, PRAMEF6, FAM106C, TAAR9,
SULT1C3, OR4K11P, STK32B, TTC23L, FABP12, BICC1, OR52D1, SLC25A31, ZC2HC1B, RP11-754I20.3, FAM194C, EPHA5, SLFN14, AC243790.1, PDE6C, AC083899.3, ASIC5, RGPD1, OR1L4, MTMR6, HNRNPCL1, DNAI3, B3GLCT, NBPF25P, UOX,
ANKRD30A, NPIPB9, OR1F1, ADCY10, TNP1, ADGRE1, CABS1, ANKRD20A9P, BMS1P3, DEFB109B, IGKV1OR1-1, SATL1, AC112229.1, ADAMTS20, CLEC4F, GABRR3, SPANXN4, RP11-652G5.2, OR52W1, AMBN, OR4F21, TPTE2P1, OR1L6, AGAP5, OR11H12,
HTR1E, SSX3, BMS1P16, DEFB109A, CTD-2299I21.1, RP11-481N16.1, RP11-527L4.9, YIPF7, NPIPB8, SSU72L3, DNM3, POTEB, MTCO3P23, CH17-260O16.1, ANKRD30BP2, CES1P2, SPINK14, RP11-294C11.8, BTBD10, PPP1R3A, OR10A5, OR52N1, TINAG, ASAH2, CYLC1
